# PMC7123501 F4

Organism: Homo sapiens
Source: Enrichr library PFOCR Pathways 2023
Set type: genes read from a pathway figure of a published paper
Resource: https://pfocr.wikipathways.org/

Genes (11):
- TRADD (TNFRSF1A associated via death domain)
- MLKL (mixed lineage kinase domain like pseudokinase)
- TRAF2 (TNF receptor associated factor 2)
- TLR3 (toll like receptor 3)
- TLR4 (toll like receptor 4)
- RIPK1 (receptor interacting serine/threonine kinase 1)
- RIPK3 (receptor interacting serine/threonine kinase 3)
- IL33 (interleukin 33)
- CXCL1 (C-X-C motif chemokine ligand 1)
- TNF (tumor necrosis factor)
- HMGB1 (high mobility group box 1)

Study: PMC7123501
